# positive regulation of T cell receptor signaling pathway

Organism: Homo sapiens
Source: Gene Ontology annotations
Aspect: biological process
Evidence codes: IBA biological aspect of ancestor; IDA direct assay; IEA electronic annotation; IMP mutant phenotype; ISS sequence or structural similarity; NAS non-traceable author statement

Any process that activates or increases the frequency, rate or extent of signaling pathways initiated by the cross-linking of an antigen receptor on a T cell.

Genes annotated directly (18):
- CD86 (CD86 molecule): involved in, IDA PMID:11279501; IDA PMID:12196291
- CD80 (CD80 molecule): involved in, IDA PMID:11279501; IDA PMID:12196291
- LCK (LCK proto-oncogene, Src family tyrosine kinase): involved in, NAS PMID:12614355
- IKBKG (inhibitor of nuclear factor kappa B kinase regulatory subunit gamma): involved in, IDA PMID:18287044; IDA PMID:27777308
- CARD11 (caspase recruitment domain family member 11): involved in, IMP PMID:12154360; ISS; IBA; IEA
- BCL10 (BCL10 immune signaling adaptor): involved in, IDA PMID:18287044; IDA PMID:27777308
- CD28 (CD28 molecule): involved in, IDA PMID:11279501; IDA PMID:12196291; IDA PMID:1650475
- TAOK3 (TAO kinase 3): involved in, IMP PMID:30373850
- UBR2 (ubiquitin protein ligase E3 component n-recognin 2): involved in, IDA PMID:38225265
- CD226 (CD226 molecule): involved in, IMP PMID:26755705; IBA
- PRKD2 (protein kinase D2): involved in, ISS; IEA
- KCNN4 (potassium calcium-activated channel subfamily N member 4): involved in, IDA PMID:18796614
- CCR7 (C-C motif chemokine receptor 7): involved in, IEA
- NECTIN2 (nectin cell adhesion molecule 2): involved in, IDA PMID:26755705; IBA
- RAB29 (RAB29, member RAS oncogene family): involved in, IMP (occurs in T cell; part of T cell activation) PMID:26021297
- TESPA1 (thymocyte expressed, positive selection associated 1): involved in, ISS; IBA; IEA
- TRAT1 (T cell receptor associated transmembrane adaptor 1): acts upstream of or within, IDA PMID:11390434 | involved in, IBA
- CD81 (CD81 molecule): involved in, IMP PMID:23858057

Identifier: GO:0050862
Synonyms: positive regulation of T cell receptor signalling pathway; positive regulation of T lymphocyte receptor signaling pathway; positive regulation of T lymphocyte receptor signalling pathway; positive regulation of T-cell receptor signaling pathway; positive regulation of T-lymphocyte receptor signaling pathway; positive regulation of T-lymphocyte receptor signalling pathway
Parent terms: is a regulation of T cell receptor signaling pathway; is a positive regulation of antigen receptor-mediated signaling pathway
Regulates: positively regulates T cell receptor signaling pathway
